GO term: detection of lipoteichoic acid
Species: Sus scrofa
Database: Gene Ontology annotations
Description: The series of events in which a lipoteichoic acid stimulus is received by a cell and converted into a molecular signal; lipoteichoic acid is a major component of the cell wall of gram-positive bacteria and typically consists of a chain of glycerol-phosphate repeating units linked to a glycolipid anchor.
Identifier: GO:0070392
Synonyms: detection of LTA
Parent terms: is a detection of molecule of bacterial origin; is a response to lipoteichoic acid
Aspect: biological process
Evidence codes: IEA electronic annotation

Genes annotated directly (1):
- TREM2 (triggering receptor expressed on myeloid cells 2): involved in, IEA
